Organism: Danio rerio
Source: Gene Ontology annotations
Aspect: biological process
Evidence codes: IBA biological aspect of ancestor; ISS sequence or structural similarity

Genes annotated directly (2):
- slc25a35 (solute carrier family 25 member 35): involved in, ISS
- gk5 (glycerol kinase 5): involved in, ISS; IBA

GO term: glycerol-3-phosphate biosynthetic process
The chemical reactions and pathways resulting in the formation of glycerol-3-phosphate, a phosphoric monoester of glycerol.
Identifier: GO:0046167
Synonyms: glycerol-3-phosphate anabolism; glycerol-3-phosphate biosynthesis; glycerol-3-phosphate formation; glycerol-3-phosphate synthesis
Parent terms: is a glycerol-3-phosphate metabolic process; is a organophosphate biosynthetic process; is a carbohydrate derivative biosynthetic process
